PMC7398066 F2
Homo sapiens, Enrichr library PFOCR Pathways 2023

Study: PMC7398066
Set type: genes read from a pathway figure of a published paper
Resource: https://pfocr.wikipathways.org/

Genes (9):
ABCA1, ABCG5, ABCG8, CRH, CRHR1, GPS2, IGF1, MAK, TLR4
